Organism: Rattus norvegicus
Source: Rat Genome Database disease ontology annotations
Evidence codes: ISO sequence orthology

Genes annotated directly (1):
- Prps1 (phosphoribosyl pyrophosphate synthetase 1): ISO from CTD; ISO from OMIM; ISO from ClinVar PMID:24033266

Disease: phosphoribosylpyrophosphate synthetase superactivity
An inherited metabolic disorder characterized by increased synthesis of phosphoribosylpyrophosphate resulting in increased production of uric acid and purine that has material basis in X-linked recessive inheritance of mutations in PRPS1 on Xq22.3 that result in increased activity of the gene. The mild form of the disease has late-juvenile or early adult onset while the more severe form has infantile or early-childhood onset.
Identifier: DOID:0111260
Synonyms: gout, PRPS-related; PRPP synthetase superactivity; PRPS1 superactivity
Parent terms: is a X-linked recessive disease; is a purine-pyrimidine metabolic disorder
